Organism: Homo sapiens
Source: PathWhiz, Enrichment Map gene sets

Genes (1):
rplS

Pathway: Telithromycin Action Pathway
Identifier: PW000350
